# ZNF513 (zinc finger protein 513)

Organism: Homo sapiens
Source: ChEA3, GTEx co-expression library
Content: the 300 genes whose expression follows the factor's most closely across GTEx samples

Co-expressed genes (300):
PCNX3, TRMT2A, SPPL2B, TRAPPC14, C1orf159, CSNK1G2, GAK, LMNTD2, PPP6R2, UBE2J2, SRRT, PHKG2, PRR22, DXO, TMEM259, DUS3L, GOLGA2P5, DUS1L, MTG1, FBRS, ARSA, CSNK1D, LRCH4, SMPD2, ATG4B,
ZSWIM8, SPATA6L, SYMPK, ATXN2L, PPP1R35, MBD1, COPE, EWSR1, RHOT2, PPP1R16A, CCDC24, DNAH14, CACFD1, EP400P1, ELOF1, CAPN15, DOT1L, SZT2, LINC00174, WDR90, RFX1, CLBA1, PILRB, CLASRP, CPSF1,
SNAPC4, SUPT5H, PABPN1, TOR2A, ZBTB48, FTO, RNF40, ATAD3B, SLC25A35, ANAPC2, YIPF2, GGA1, PIGQ, BRD2, COMMD4, CHMP1A, SLC39A3, FAM229A, BRAT1, MSTO1, STK35, LRRC56, CCDC57, REEP6, DNAJC4,
TAF10, SPATA20, OGFOD2, DDX39A, PEX11G, STRN4, CNTD1, ZMYND19, HGS, MAP3K14-AS1, PDXDC1, FBF1, NR6A1, ARF1, STK36, UPF1, LMBR1L, CCDC61, CCAR2, TRIM66, LEMD2, VRK3, ATRX, REXO1, DYNC2I2,
MFSD6L, HDAC6, RHBDD3, ATP13A1, SPATA33, PIAS4, ANKMY1, EGLN2, TTC39A, FBXW5, CEP43, PPP6R1, HOOK1, CCDC157, MBD6, ARRDC1, TEX264, NUCKS1, SRRM2-AS1, CCDC183, ZNF165, CIB1, SHARPIN, CDK3, CHFR,
PGAP6, ADCK5, FZR1, STPG3, PROSER3, NELFE, TESMIN, PRRC2A, ESPN, CFAP119, SETD4, AP3D1, ZNHIT2, AXDND1, BRD8, NPIPB15, INO80E, GPRC5D-AS1, KIAA1143, PAOX, BCL2L14, MOV10, EME2, CDK5RAP3, GPR137,
TMUB2, RECQL5, MEPCE, POLR2M, NUP214, TMEM234, ADCY10, ARL6IP5, ABHD16A, DHX30, FSIP2, AGAP6, EDC4, SEC16A, ISG20L2, CFAP99, ARMC12, MROH7, WDR97, FAAP20, PCYT2, SLC66A1, TEKTIP1, FAM174C, ZNF707,
TSSK3, PNKP, ZNF688, PCSK4, DRICH1, COASY, TTC12, FAM238A, UBXN2A, PLAGL2, ZMYND15, ZBTB17, FAM230I, E2F4, CCDC188, SPACA4, VARS1, STARD10, ZNF646, CCDC154, ETV2, FANK1, CDK10, SLC35H1, IQCN,
CHKA, GDPD4, LINC02292, MIGA1, TCF25, TTC7A, TSNAXIP1, FAAH, DALRD3, PSENEN, ELP5, CCDC38, PWRN1, MMEL1, TMEM191C, DNAL4, ZNF335, ETNK2, DLG1-AS1, CLEC16A, FAM209A, PLEKHJ1, LRGUK, SAXO5, TTC21A,
C12orf42, FAM209B, THAP7, CYTH2, EDC3, ACTL10, DDX56, TTLL6, MEI1, PRKRIP1, LEF1-AS1, FNDC11, TMEM191A, FAM221B, TOE1, VPS28, BAG6, FAM53A, PRMT5-AS1, SLFNL1, RETREG3, C16orf90, COPS2, PIGV, RFPL3S,
OAZ3, KLF17, CIMIP2A, SURF2, AP4M1, LRRC27, CCDC116, TBL2, SOFU1, LINC01095, NUTM1, FBXO24, ARRDC5, ODF2, DAZAP1, ALKBH7, DNHD1, YBX2, AKAP8L, COX6B2, OR2H1, DDX6, H1-7, FBRSL1, ARFIP2,
FAM95B1, DERL2, SPACA3, TMEM239, ERLN, RGPD3, CFAP144P1, DYRK4, C1orf56, FHIP1B, PPM1G, SIRPD, ADAD2, GLB1L, SRRM5, LINC01191, NUPR2, IRGC, PCP2, LRWD1, SYCE3, TRIM28, ARMCX1, LYZL4, TMEM89
